Phenotype: chemical compound accumulation: decreased (potassium(1+))
Species: Saccharomyces cerevisiae S288C
Database: Saccharomyces Genome Database phenotype annotations
Parent terms: is a chemical compound accumulation: decreased

Genes whose perturbation gives this phenotype (76):
- MRPL38 (mitochondrial 54S ribosomal protein uL14m MRPL38): null, systematic mutation set PMID:23151179
- NPR3 (Npr3p): null, systematic mutation set PMID:23151179
- MRP17 (mitochondrial 37S ribosomal protein bS6m MRP17): null, systematic mutation set PMID:23151179
- CBP4 (Cbp4p): null, systematic mutation set PMID:23151179
- NDE1 (NADH-ubiquinone reductase (H(+)-translocating) NDE1): null, systematic mutation set PMID:23151179
- SSA4 (Hsp70 family chaperone SSA4): null, systematic mutation set PMID:23151179
- ATG20 (Atg20p): null, systematic mutation set PMID:23151179
- SLM5 (asparagine--tRNA ligase SLM5): null, systematic mutation set PMID:23151179
- RVS167 (amphiphysin): null, systematic mutation set PMID:23151179
- PET130 (Pet130p): null, systematic mutation set PMID:23151179
- ADD37 (Add37p): null, systematic mutation set PMID:23151179
- VRP1 (Vrp1p): null, systematic mutation set PMID:23151179
- HER2 (glutamyl-tRNA(Gln) amidotransferase subunit HER2): null, systematic mutation set PMID:23151179
- OPI9 (Dubious open reading frame; unlikely to encode a functional protein, based on available experimental and comparative sequence data; partially overlaps the verified ORF VRP1/YLR337C): null, systematic mutation set PMID:23151179
- INO1 (inositol-3-phosphate synthase INO1): null, systematic mutation set PMID:23151179
- GEM1 (ERMES complex Ca(2+)-binding regulatory GTPase GEM1): null, systematic mutation set PMID:23151179
- MIT1 (Mit1p): null, systematic mutation set PMID:23151179
- PET309 (Pet309p): null, systematic mutation set PMID:23151179
- SNF8 (ESCRT-II subunit protein SNF8): null, systematic mutation set PMID:23151179
- SHY1 (cytochrome oxidase assembly protein SHY1): null, systematic mutation set PMID:23151179
- PKH2 (serine/threonine protein kinase PKH2): null, systematic mutation set PMID:23151179
- RRG8 (Rrg8p): null, systematic mutation set PMID:23151179
- TRK2 (Trk2p): null, classical genetics, YPD + 50 mM KCl PMID:24267958
- MRPL3 (mitochondrial 54S ribosomal protein mL44 MRPL3): null, systematic mutation set PMID:23151179
- VPS20 (ESCRT-III subunit protein VPS20): null, systematic mutation set PMID:23151179
- YMR084W (putative glutamine--fructose-6-phosphate transaminase): null, systematic mutation set PMID:23151179
- RIP1 (ubiquinol--cytochrome-c reductase catalytic subunit RIP1): null, systematic mutation set PMID:23151179
- BRO1 (Bro1p): null, systematic mutation set PMID:23151179
- KAP123 (karyopherin KAP123): null, systematic mutation set PMID:23151179
- MRPL33 (mitochondrial 54S ribosomal protein uL30m MRPL33): null, systematic mutation set PMID:23151179
- CBS2 (Cbs2p): null, systematic mutation set PMID:23151179
- PMP3 (Pmp3p): null, classical genetics, amphotericin B (0.2-0.3μg/ml), reduction in intracellular potassium levels in the AmB-treated null mutant compared to wt PMID:39245192
- TVP18 (Tvp18p): null, systematic mutation set PMID:23151179
- YDR114C (uncharacterized protein): null, systematic mutation set PMID:23151179
- DSS1 (exoribonuclease II): null, systematic mutation set PMID:23151179
- MSS2 (Mss2p): null, systematic mutation set PMID:23151179
- SNF7 (ESCRT-III subunit protein SNF7): null, systematic mutation set PMID:23151179
- COA3 (Coa3p): null, systematic mutation set PMID:23151179
- SKY1 (serine/threonine protein kinase SKY1): null, systematic mutation set PMID:23151179
- IMG1 (mitochondrial 54S ribosomal protein bL19m IMG1): null, systematic mutation set PMID:23151179
- MSD1 (aspartate--tRNA ligase MSD1): null, systematic mutation set PMID:23151179
- YDR230W: null, systematic mutation set PMID:23151179
- MRPL6 (mitochondrial 54S ribosomal protein uL6m MRPL6): null, systematic mutation set PMID:23151179
- COX23 (Cox23p): null, systematic mutation set PMID:23151179
- GIN4 (protein kinase GIN4): null, systematic mutation set PMID:23151179
- PCP1 (rhomboid protease PCP1): null, systematic mutation set PMID:23151179
- MRPL7 (mitochondrial 54S ribosomal protein uL5m MRPL7): null, systematic mutation set PMID:23151179
- QRI7 (putative N(6)-L-threonylcarbamoyladenine synthase): null, systematic mutation set PMID:23151179
- SPT3 (transcriptional regulator SPT3): null, systematic mutation set PMID:23151179
- MST1 (threonine--tRNA ligase MST1): null, systematic mutation set PMID:23151179
- IMP2 (endopeptidase catalytic subunit): null, systematic mutation set PMID:23151179
- SLT2 (mitogen-activated serine/threonine-protein kinase SLT2): null, systematic mutation set PMID:23151179
- TUF1 (translation elongation factor Tu): null, systematic mutation set PMID:23151179
- RSM18 (mitochondrial 37S ribosomal protein bS18m RSM18): null, systematic mutation set PMID:23151179
- MRM1 (Mrm1p): null, systematic mutation set PMID:23151179
- GTF1 (glutamyl-tRNA(Gln) amidotransferase subunit F): null, systematic mutation set PMID:23151179
- MTF1 (RNA polymerase specificity factor): null, systematic mutation set PMID:23151179
- FES1 (Hsp70 nucleotide exchange factor FES1): null, systematic mutation set PMID:23151179
- BOL2 (Bol2p): null, systematic mutation set PMID:23151179
- TLD1 (triglyceride-associated lipolysis regulator TLD1): null, classical genetics, amphotericin B (0.2-0.3μg/ml), reduction in intracellular potassium levels in the AmB-treated null mutant compared to wt PMID:39245192; overexpression, classical genetics, amphotericin B (0.2μg/ml) | caspofungin (0.2μg/ml), decreased intracellular potassium levels in the AmB- CAS-treated overexpression strain compared to w PMID:39245192
- COX20 (Cox20p): null, systematic mutation set PMID:23151179
- MEF2 (mitochondrial elongation factor MEF2): null, systematic mutation set PMID:23151179
- GEP3 (Gep3p): null, systematic mutation set PMID:23151179
- GPH1 (glycogen phosphorylase): null, systematic mutation set PMID:23151179
- MTG2 (putative GTPase MTG2): null, systematic mutation set PMID:23151179
- SUV3 (ATP-dependent RNA helicase SUV3): null, systematic mutation set PMID:23151179
- YHR175W-A (uncharacterized protein): null, systematic mutation set PMID:23151179
- MRPL8 (mitochondrial 54S ribosomal protein bL17m MRPL8): null, systematic mutation set PMID:23151179
- YHR050W-A (uncharacterized protein): null, systematic mutation set PMID:23151179
- RRG7 (Rrg7p): null, systematic mutation set PMID:23151179
- MSE1 (glutamate--tRNA ligase MSE1): null, systematic mutation set PMID:23151179
- RML2 (mitochondrial 54S ribosomal protein uL2m RML2): null, systematic mutation set PMID:23151179
- RPO41 (DNA-directed RNA polymerase): null, systematic mutation set PMID:23151179
- YKL169C: null, systematic mutation set PMID:23151179
- YOR199W: null, systematic mutation set PMID:23151179
- MIP1 (DNA-directed DNA polymerase gamma MIP1): null, systematic mutation set PMID:23151179
